Horsepox virus HSPV016 (Epidermal growth factor-like protein; Provisional)
Homo sapiens, Enrichr library Virus-Host PPI P-HIPSTer 2020

Set type: human proteins that interact, or are predicted to interact, with a virus or viral protein
Resource: http://phipster.org/

Genes (39):
- ARHGEF11 (Rho guanine nucleotide exchange factor 11)
- BAG3 (BAG cochaperone 3)
- CD4 (CD4 molecule)
- CD8A (CD8 subunit alpha)
- DAAM1 (dishevelled associated activator of morphogenesis 1)
- DIAPH1 (diaphanous related formin 1)
- DIAPH2 (diaphanous related formin 2)
- DIDO1 (death inducer-obliterator 1)
- EGFR (epidermal growth factor receptor)
- ENAH (ENAH actin regulator)
- EP300 (EP300 lysine acetyltransferase)
- EVL (Enah/Vasp-like)
- EZR (ezrin)
- FASLG (Fas ligand)
- FBXO11 (F-box protein 11)
- FMNL1 (formin like 1)
- FN1 (fibronectin 1)
- GNA13 (G protein subunit alpha 13)
- GNAI1 (G protein subunit alpha i1)
- GRB2 (growth factor receptor bound protein 2)
- HSPA5 (heat shock protein family A (Hsp70) member 5)
- ITGB2 (integrin subunit beta 2)
- LILRB2 (leukocyte immunoglobulin like receptor B2)
- MEX3C (mex-3 RNA binding family member C)
- PDE4D (phosphodiesterase 4D)
- PFAS (phosphoribosylformylglycinamidine synthase)
- PLAUR (plasminogen activator, urokinase receptor)
- RBM15 (RNA binding motif protein 15)
- SQSTM1 (sequestosome 1)
- SRC (SRC proto-oncogene, non-receptor tyrosine kinase)
- SRPK2 (SRSF protein kinase 2)
- STAT1 (signal transducer and activator of transcription 1)
- STAT3 (signal transducer and activator of transcription 3)
- SUB1 (SUB1 regulator of transcription)
- TUBB (tubulin beta class I)
- UBC (ubiquitin C)
- UBD (ubiquitin like modifier D)
- VARS1 (valyl-tRNA synthetase 1)
- WASF1 (WASP family member 1)
